# degradation of AXIN

Organism: Homo sapiens
Source: Harmonizome dataset Reactome Pathways 2014
Set type: pathway

Genes (54):
AXIN1 AXIN2 PSMA1 PSMA2 PSMA3 PSMA4 PSMA5 PSMA6 PSMA7 PSMA8 PSMB1 PSMB10 PSMB11 PSMB2 PSMB3 PSMB4 PSMB5 PSMB6 PSMB7 PSMB8 PSMB9 PSMC1 PSMC2 PSMC3 PSMC4
PSMC5 PSMC6 PSMD1 PSMD10 PSMD11 PSMD12 PSMD13 PSMD14 PSMD2 PSMD3 PSMD4 PSMD5 PSMD6 PSMD7 PSMD8 PSMD9 PSME1 PSME2 PSME3 PSME4 PSMF1 RNF146 RPS27A SMURF2 TNKS
TNKS2 UBA52 UBB UBC

Link: http://www.reactome.org/PathwayBrowser/#/R-HSA-4641257
